microRNA set: Neurod6
Species: Mus musculus
Database: miEAA, miRTarBase mature

microRNAs (4):
mmu-miR-128-3p, mmu-miR-466g, mmu-miR-27a-3p, mmu-miR-27b-3p
